Gene set: ES5
Species: Homo sapiens
Database: Harmonizome dataset DepMap CRISPR Gene Dependency
Link: https://depmap.org/portal/cell_line/ACH-002106
Set type: cell line
Association: gene-cell line associations by sensitivity of cell line to gene knockdown
Measurement: relative cell proliferation

Genes (1238):
BRD3, CORO2B, CHMP2B, PLAG1, SULF2, CSMD1, NOX5, EMILIN2, ERO1B, HEG1, HLA-DQB1, CABP1, KCNV2, ZNF791, ZNF710, ENTPD4, KCNH2, CC2D1A, SDHAF3, TMEM132B, SLC66A1, ARSD, PXDNL, ALPK1, NKX2-2,
MISO1, ZNF454, BCL11B, TCF24, HAVCR2, NAAA, SLC2A10, RBPJL, TMEM63B, IGF2BP1, AGPS, MYEF2, LPAR6, LACTB2, BMP10, NRAP, SLC35H1, RTL9, STARD13, SORL1, CD209, CIB2, CBLIF, KCNB1, TTC39B,
TP53TG5, NPY, FOXE3, ADGRV1, DGLUCY, VXN, EGF, HTR5A, ANKRD13C, CAP2, CHN2, PTGIS, SLC25A32, WSCD1, OSBPL3, TAS1R2, MTRR, PRR12, CHMP4A, PBK, CTNND2, XKR9, CHRM3, PIM3, THSD1,
PCDHGA1, DRD2, CDCA2, NEURL1B, KCNJ1, PREX1, ARL2BP, SPIDR, SULF1, ARSH, CERKL, CTSV, STC2, TRIM58, ITGB7, TMPRSS4, SLC25A23, GABRQ, MAP2K6, LAMC1, NAT9, GNPAT, SLC12A5, REPS1, PSG3,
WSB1, MEPE, IFNB1, CLMB, GPR20, STRA8, ANOS1, PYROXD2, PAPPA2, HRC, GJB2, VWA8, LRBA, CD40, SHROOM2, C9orf153, NAA11, GPR160, ZNF672, HTR3B, VRTN, IGSF9B, FIBCD1, ANXA4, RNF19A,
AKAP4, PPP3CC, SUB1, SGSM2, ZP2, MFSD6, HPDL, RAVER2, BCL2, IER5, IDI1, PRLHR, REG3A, ADAMTS20, MTHFD2, CX3CL1, SLC35A4, ANKRD2, DEGS2, SULT1C4, SGK2, TECTA, CD99L2, ASB2, THAP3,
TRPV4, ADAM21, COBLL1, JRKL, PPARA, UBE2Q2, KBTBD2, ACAD10, RSPH14, KLHL24, FANCB, ABCB4, AGBL5, HDC, TMEM102, MIER2, AUH, ZNF614, APOA4, NELL2, ARHGEF4, ARHGEF19, NPBWR1, ABCC5, MCAM,
ATP6V0A4, VSTM2L, CEP250, DCUN1D1, TFEB, NDUFS6, NKAIN1, DEFB128, DLL4, MOS, CSNK2A1, COL24A1, ARHGAP12, PGRMC1, FLI1, PYGB, ADAMTS3, NRCAM, KIF26B, CC2D1B, P2RX7, SLC41A1, KIF17, FCAMR, UPP2,
KRT79, RGS7, MAN2B2, ERC2, EFCAB9, LIG4, CDA, ZNF140, USP54, CYP19A1, SUCLG1, OPRK1, SCRN1, AMN, SAMHD1, MID1, RARRES1, MTR, STAG1, LRCH3, EXPH5, KCNT2, BNC1, PRDX4, C1QTNF8,
CNTN1, PDC, PCDH17, KCNA5, NEGR1, ABTB1, ALOX5, CFI, CSGALNACT1, SALL3, FANCC, MCM9, NTN1, HLA-DRB1, UBD, IFI6, PRRC2B, IGF2BP3, MIGA2, MYH4, ABCA4, GPR27, MAP3K21, BAG3, ARL9,
NID1, FGFBP2, WNT3A, ADIPOR1, GNS, TAFA1, PRKCA, SACK1B, SLC37A1, SGSM1, MTURN, MTCL2, DUS3L, EML5, PCDHA5, ZBTB2, ATP13A3, STUB1, KCNC1, NRN1L, LOXHD1, KCNG3, STOML2, ASS1, LAMC3,
REST, H4C6, SPTB, NRP1, PDXK, FAM107A, EIF4E3, ACSM1, ABI2, FOXC2, CHDH, OARD1, GALNT11, PCDHGA12, SHCBP1L, MRTFA, PIGG, TRIM67, WFDC10B, SPATA16, BPHL, GAA, FOXP1, ZNF414, PTGER3,
HPS4, MYO7A, PDLIM7, DSCAM, OAS1, MTHFD1L, AJM1, AP1M2, C11orf91, ZNF169, ROBO2, MYH1, CCER1, MCM8, CIMAP1C, ITIH3, MCEE, SCYL3, SPMIP4, SMCHD1, LHX2, WDR11, DECR2, TUT7, GXYLT2,
MOGS, PPP1R26, RNF128, LAMP3, STK10, MICAL1, CSMD3, CAMK2A, CYP4X1, SFT2D3, EPHA2, PLSCR3, ERCC5, FOXP3, KDR, ACTL9, AFAP1L1, TRIM55, ZNF469, ASPDH, DLX2, PRKCQ, FCRLB, SLC38A8, RHD,
DCLK1, HSPG2, ZNF879, PITHD1, ZGRF1, TENM1, GRM4, TIE1, DLK1, GDAP1L1, LRP1, SH3RF2, TMEM209, MEIG1, GLRA1, C8orf34, MMP24, PAK3, GJB1, L3MBTL3, C1orf35, TMEM62, ADRA2B, ABRAXAS1, SACK1D,
ROBO4, HMGCL, PCK2, ZNF90, CST4, PRG2, H2BC1, SIK2, CPD, PROCR, ALDH4A1, FBXO48, UBTD1, NTPCR, RANGRF, BTNL9, MAP3K7CL, CYP26C1, ECI2, SOX30, FANCA, IGSF10, ASB11, KBTBD8, CDR2L,
FANCL, MORF4L1, CCL17, ALKBH8, POU3F2, HTR6, ANTKMT, TMEM158, FMN2, POMC, CNNM2, UBE2T, KPTN, TCEAL8, SIPA1L3, KDM4B, PTP4A3, STK31, VRK2, SAFB2, ISLR2, AVPR1A, ALPL, PRM1, TMCC3,
HASPIN, SBNO2, B4GALT5, GATAD1, BCL6B, GSAP, RAET1E, EID1, JAM2, OTOA, G6PD, LMTK3, SLC41A3, TSNARE1, SFR1, ABHD17B, NUP210, PAN3, ADCY8, SERPINA5, SUCLA2, SNX31, FRZB, ZNF692, RASGEF1B,
TERF2IP, ZP4, WDR59, ZNRF3, CARNMT1, SAFB, STS, EPHA8, CMTM7, CNPY2, CDV3, ASB18, CD14, ATP13A1, GALNT3, SMARCC1, MMP9, MAP7D2, SFXN1, ALS2, HOXA10, NAA38, MAPK13, CRYBA4, STARD9,
ABHD6, GLI2, SNTG2, MAD1L1, ALKBH1, PRSS27, FAAP24, ENC1, CD164L2, TBC1D16, N4BP2L1, TRAK1, UGCG, COL22A1, ALDH3A2, SOHLH1, SIN3B, PCDHAC2, CACNG4, CBX3, DKK3, ACKR3, CCDC33, TBX19, ZNF860,
TMEM225, HINT1, RER1, SSTR5, FAM149B1, SNX19, SAR1A, TF, STRC, CAPN9, CAVIN1, ATMIN, PTPRS, MYLK, ETAA1, TMEM210, IREB2, OBI1, PITPNM3, MGAT5B, RLF, PKP4, ZNF135, ERGIC1, FLT4,
A3GALT2, DISC1, DDIT4L, PLXNB3, CALHM6, ACAN, DBN1, RAD51B, WNT4, LRRC8A, NCOA2, SLC25A2, MATN2, FANCD2, EBF3, SWSAP1, BCL9, IL20, RASGEF1C, SDK2, STARD10, CYP2U1, HACE1, PRSS36, NIPAL4,
FBXO42, ITPRID2, STON2, TNNC2, ASAH1, ADCK2, NOSIP, TRIM42, KCNS1, PLA2G7, GPRC5B, CRABP1, TPST2, KIAA0930, RHOU, SIGIRR, GATM, XG, LAMB1, ATP2C1, HEPACAM, NOSTRIN, TAF11, KIF7, GALR2,
SKOR1, CHST2, LCT, RBM43, ASIC1, PLCG1, FAM47C, RFWD3, JPH4, C11orf71, PATE3, HOXA6, PAPSS2, ERCC6L2, C1orf115, HSD11B2, ADD2, LYG2, FANCF, MICOS13, TBC1D2B, CENPX, IGDCC3, ADCYAP1, NLRP3,
ALOX12, MDH1B, TXLNG, KRT31, PGAP6, EXOC6B, COTL1, PRICKLE3, ACTA1, GLS, MMP28, CLTCL1, ITGA8, ZYG11A, UBALD2, PDE8B, ANGPTL6, NINJ1, LHFPL1, COL15A1, NOVA2, ZNF444, LRCH4, HLA-DQB2, SPINK2,
PPT2, OSTF1, GGT5, OMP, LDLRAD2, GLT8D2, SLC35F3, PRIMA1, GOLM1, CDYL, USP17L10, FUT1, LCOR, CAVIN2, CRACR2A, CDPF1, PRRX2, ZNF558, ARHGAP22, MT1F, OTUD1, BTNL3, RCN3, PTPN22, CCN5,
CYP2C19, AMZ2, CPOX, MAPRE1, PLOD1, R3HDM1, ICAM5, PARD6G, STEEP1, SPATA21, TBX1, XKR4, LMOD3, PGC, CXorf65, C17orf75, ALLC, SH3BP5L, LZTS3, GRM6, MRGPRX4, ABHD5, CCDC6, ARID5A, SCN9A,
MAP3K19, CNGA3, USP24, ENAM, MAP1LC3C, ARMH3, ZIC5, PRKX, CHD9, ADAM32, ATRX, CFAP20DC, SHC2, SCARA5, RAB28, KRTAP8-1, HAO2, GABRP, STX2, SPP2, IDUA, GPR26, LMTK2, GRB7, LGALSL,
ME3, PWWP2A, SCN3A, PCED1B, P3H4, NADK, ADH7, XDH, BBX, GPR18, FERD3L, TMEM11, GRPEL2, NKD1, MLXIPL, UNC5B, KRT34, MAMDC2, KCNG4, LRRN2, ARL4D, MAP1LC3A, NUAK1, BROX, CLPB,
FAM3B, EIF3K, DAXX, EFEMP1, ATP2C2, TNFAIP1, SPINT3, KLK3, ARHGEF37, FANCE, IGFBP4, VWA5B2, MTHFSD, THBD, C3orf70, ARMS2, GJD4, KLHDC7A, TPCN1, UBE2J2, ANK3, GPR78, BMPR1B, LRATD2, SLC16A6,
SCN5A, SP5, RCOR3, P3H2, HERC3, ZNF865, SLC25A43, RPE65, UBALD1, MIDEAS, ITGA2B, TMEM72, C7orf57, HVCN1, CXCL5, DNAJC6, DDX19A, MAPKAP1, MAGI1, NRSN1, TUBB6, HOXB13, SPAG1, TRIP13, DEFA6,
FURIN, PZP, JOSD1, TCEAL4, KCNH6, CNGA2, LRIF1, ZNF114, TNIK, CACHD1, RAP2B, ZNF415, IL10, CD164, LIG1, TGM2, ARF6, DSCAML1, DSTYK, TPK1, GJC2, CASP6, FSD1, TOMM70, AKIP1,
LATS2, AMBN, DNAJC19, GSDME, C1orf50, SLC7A2, WFDC6, HEXD, ING1, HK2, ERCC6, GTF2A1L, CDC25A, AGPAT3, KNG1, RBMXL2, TRIM6, DOCK7, CFAP107, ASCL3, GDF5, ZCCHC24, GGACT, CLDN2, FAAP100,
ANKFY1, HDAC8, MPP3, EFCAB12, ZNF804A, M1AP, PRMT6, NGFR, TXNDC17, H4C16, TEKT4, MTFR1, FNDC9, C1orf116, HHAT, UROS, SLC1A7, FPGT, HECTD2, CISD2, LYPD1, SPATS2L, CTNNBIP1, ZXDC, ABHD11,
IFT140, SLC45A3, CCNT1, SCRT2, ZNF780B, VWA2, IFIT1B, PHLDA1, ASH2L, ATP10B, FLVCR1, CCDC136, ABCD1, RAD18, ISG20, CNTN2, TTC22, PKDREJ, NLRC4, MB21D2, CITED4, LEMD3, RALGDS, SZRD1, PCDH7,
GLG1, MTMR7, MNX1, SGPP1, MICALL2, TANC1, MGAT5, CER1, ABCC4, RHNO1, USP1, GTF2I, SLC38A12, PGGHG, ZBED6, ZNF880, IGF1R, PCDH10, HK3, HOXB8, ATXN7L3B, METTL22, PID1, LMO1, KCND3,
CTSG, GCLC, IFNLR1, METTL5, ELAPOR1, HTR1E, SLC6A9, SLC6A16, SELENOW, MED13L, EPC2, ZNF385B, HOXA9, ZNF646, CCDC43, ADH1A, B3GNT4, MTSS2, NME4, GRIN2D, SELL, CA1, HBQ1, SEMA5B, CELA3A,
ANKHD1, PKHD1L1, SGCD, SLC29A2, OTX2, CCDC47, UROC1, H3-4, SPINK14, KDM3B, RPS6KL1, TSPAN5, SDF2L1, DHX40, CDON, MAGI3, ZNF559, PDGFD, POU3F3, FANCM, SBF1, CYP26A1, ASPHD2, FAM43A, TMEM185B,
LCMT2, GRIN2A, N4BP2L2, NINL, C6orf62, ZNF496, CHKA, DNAJC5B, HPCAL1, PTGR2, FAM184B, MFSD12, CHRNE, IRS2, FOXL1, NEK2, HOPX, MCF2L2, PITRM1, C1QTNF5, C11orf21, MYO1G, PDGFRB, CORO6, IFNK,
SYNPO2, PROB1, NMNAT1, CACNA1E, DMTF1, BRWD3, PLIN2, ADNP2, FAM78A, DSEL, CBARP, CLRN2, CEP15, SERPINH1, EPC1, CLDN20, PLA2G4F, STX11, BGN, ERCC1, FANCI, ROBO3, MBTD1, TMEM266, RITA1,
HNRNPA2B1, RNF152, METTL13, YDJC, DCTD, ADRA2A, PCOLCE2, TPH2, SLC25A41, ZEB2, SLC18A3, CACNA2D2, MYO1H, PLCD4, CRY1, SLC13A1, SERPINB2, APBB2, APOH, DLGAP1, FZD1, HRK, PARP1, GLRX3, FH,
SAMD9, USP34, C15orf40, SLITRK1, KRT19, ANKRD34C, LTF, LARP4, SHPK, CST1, NGLY1, HOXB4, PDE2A, CRACD, SLC38A2, SLC23A2, SLC2A3, PSORS1C2, ZBTB39, CDIN1, HOXD11, MTX2, SNX22, COG7, CNST,
TRMT1L, B3GNT1, TEX36, ST8SIA5, KCNMB1, ATXN2, KCNB2, CEP55, MAP1A, GBX1, CCNP, REV3L, LRRC7, CNOT12, CARD19, SLC10A2, KLHL11, TMEM97, MAPK10, POLE3, MINDY4, NHLRC4, PICALM, PLCB1, IRX2,
BRCA2, NRDC, DEAF1, KHNYN, NLRC5, COG2, VPS29, HIVEP3, STRADB, CAMSAP3, MYL1, SGMS2, POF1B, CPQ, DOK3, CBY3, RFX3, ADAMTSL4, STING1, PPL, ADO, ARHGEF18, PDLIM2, LMAN1, MFSD1,
FUS, RYR2, COL23A1, RCSD1, FAM131A, CD101, ANKRD13D, GSTK1, OTUD5, GAST, EVC2, GPR39, TMEM200A, ZKSCAN4, STK17A, ZNF534, CENPF, GLIPR1, NAA35, L3MBTL1, SLC30A10, ACAD8, TRNAU1AP, BAIAP2L1, SPTBN5,
GGH, RNF224, TEX15, WASF1, PELI2, ZNF770, B3GALT2, TXNIP, CREB5, SLC25A38, ZFPM1, OVOL2, PPM1J, ZNF438, C2orf69, RPIA, ARID1A, ABCC3, CEACAM6, CRYBB1, SLFNL1, DTX3L, DEK, ESAM, SHMT2,
ZNF560, CIBAR2, TRHDE, BMP1, WFDC2, PANK3, TGM7, TBC1D9B, NIPBL, ZBTB49, PIM1, CENPO, OXLD1, KLRC3, C3AR1, CA8, TEAD2, LRRC8C, MC2R, CNIH3, RPS6KA1, TOP3B, C1QL4, CAPN5, PLD5,
IBSP, BAZ1B, TMC8, CNGA4, CLVS1, BEST4, TREML2, SUSD3, PNLDC1, TLE3, UBAP2L, POLE4, SYNGAP1, ARSL, DNAAF1, KNTC1, GET4, ITPKB, STT3A, LOXL3, CRACDL, EIF2D, ASPNAT, ZNF317, PHF23,
CYP4F2, ELAVL1, LENG8, HOXB3, EPPIN, PDLIM5, FCHSD2, SLC13A2, INPP5A, ZNF202, LRRC4, SH3TC1, ELOF1, BLOC1S4, N4BP3, MITF, PHRF1, MCF2L, MTHFD1, SIL1, KANK2, PSMB9, RILP, LRRK1, SLC45A1,
RICTOR, DPT, PLXNA2, EBF2, RNF123, ACR, SP1, RAB2B, CLDN14, ZNF285, AMOT, DDX43, SORCS3
